Organism: Mus musculus
Source: MSigDB 2026.2.Mm, Mammalian Phenotype Ontology

Members (6):
Dnttip1, Ep400, Lig1, Rapgef2, Mideas, Gfi1b

Gene set: MP_ABSENT_ERYTHROCYTES
lack of mature red blood cells
Exact source: MP:0000215
